Organism: Saccharomyces cerevisiae S288C
Source: Alliance of Genome Resources disease annotations
Evidence codes: IEA electronic annotation; ISS sequence or structural similarity

Associated genes (8):
- MET12 (methylenetetrahydrofolate reductase (NAD(P)H) MET12): implicated via orthology, IEA based on MTHFR (Hsa)
- MET13 (methylenetetrahydrofolate reductase (NAD(P)H) MET13): implicated via orthology, IEA based on MTHFR (Hsa)
- NPP1 (nucleotide diphosphatase/phosphodiesterase NPP1): implicated via orthology, IEA based on ENPP1 (Hsa)
- NPP2 (nucleotide diphosphatase/phosphodiesterase NPP2): implicated via orthology, IEA based on ENPP1 (Hsa)
- PHO8 (alkaline phosphatase PHO8): implicated, ISS based on ALPP (Hsa) PMID:25860149
- SCP1 (Scp1p): marker via orthology, IEA based on Tagln (Rno)
- SNF2 (SWI/SNF catalytic subunit SNF2): marker via orthology, IEA based on Smarca4 (Rno)
- STH1 (RSC chromatin remodeling complex ATPase subunit STH1): marker via orthology, IEA based on Smarca4 (Rno)

Further genes annotated to more specific terms (20):
- ATP16 (F1F0 ATP synthase subunit delta)
- BDF1 (chromatin-binding protein BDF1)
- BDF2 (Bdf2p)
- BNI4 (Bni4p)
- BPT1 (ATP-binding cassette bilirubin transporter BPT1)
- ERG24 (delta(14)-sterol reductase)
- FUN26 (nucleoside transmembrane transporter FUN26)
- GEF1 (Gef1p)
- MIF2 (Mif2p)
- MPH1 (3'-5' DNA helicase)
- PHO89 (Pho89p)
- RNH201 (ribonuclease H2 catalytic subunit RNH201)
- RNH202 (Rnh202p)
- RNH203 (Rnh203p)
- RRP12 (mRNA-binding protein RRP12)
- SOD1 (superoxide dismutase SOD1)
- SOD2 (superoxide dismutase SOD2)
- SYG1 (Syg1p)
- YCF1 (ATP-binding cassette glutathione S-conjugate transporter YCF1)
- YOR289W (uncharacterized protein)

Disease: calcinosis
A calcium metabolism disease that is the result of the formation of calcium deposits in any soft tissue.
Identifier: DOID:182
Synonyms: calcinoses; Microcalcification; Microcalcifications; Microcalcinoses; Microcalcinosis; pathologically calcified structure
Parent terms: is a calcium metabolism disease
Child terms with annotated genes: CREST syndrome (1); basal ganglia calcification (7); hereditary arterial and articular multiple calcification syndrome (4); Greenberg dysplasia (1); nephrocalcinosis (4); diffuse idiopathic skeletal hyperostosis (1); Calcification of Aortic Valve (2); Vascular Calcification (4)
